GO term: positive regulation of aortic smooth muscle cell differentiation
Species: Macaca mulatta
Database: Gene Ontology annotations
Description: Any process that activates or increases the frequency, rate or extent of aortic smooth muscle cell differentiation.
Identifier: GO:1904831
Synonyms: up regulation of aortic smooth muscle cell differentiation; up-regulation of aortic smooth muscle cell differentiation; upregulation of aortic smooth muscle cell differentiation
Parent terms: is a regulation of aortic smooth muscle cell differentiation; is a positive regulation of vascular associated smooth muscle cell differentiation
Regulates: positively regulates aortic smooth muscle cell differentiation
Aspect: biological process
Evidence codes: IEA electronic annotation

Genes annotated directly (2):
- CTH (cystathionine gamma-lyase): involved in, IEA
- EFEMP2 (EGF containing fibulin extracellular matrix protein 2): involved in, IEA
